ST6GALNAC6
Homo sapiens, miEAA, NPInter mature

microRNAs (48):
hsa-miR-106a-3p, hsa-miR-106b-3p, hsa-miR-1207-3p, hsa-miR-142-3p, hsa-miR-143-3p, hsa-miR-149-3p, hsa-miR-152-3p, hsa-miR-17-3p, hsa-miR-183-3p, hsa-miR-193b-3p, hsa-miR-199a-5p, hsa-miR-199b-5p, hsa-miR-19b-1-5p, hsa-miR-19b-2-5p, hsa-miR-20a-3p, hsa-miR-20b-3p, hsa-miR-22-3p, hsa-miR-2278, hsa-miR-24-2-5p, hsa-miR-296-3p, hsa-miR-299-3p, hsa-miR-3064-3p, hsa-miR-31-5p, hsa-miR-3184-5p, hsa-miR-328-3p,
hsa-miR-329-3p, hsa-miR-335-3p, hsa-miR-33b-3p, hsa-miR-34a-3p, hsa-miR-362-3p, hsa-miR-377-3p, hsa-miR-423-3p, hsa-miR-4286, hsa-miR-450a-5p, hsa-miR-4770, hsa-miR-512-3p, hsa-miR-515-3p, hsa-miR-519d-3p, hsa-miR-519e-3p, hsa-miR-526b-3p, hsa-miR-550a-5p, hsa-miR-5590-3p, hsa-miR-570-3p, hsa-miR-6088, hsa-miR-6504-3p, hsa-miR-670-5p, hsa-miR-7-2-3p, hsa-miR-93-3p
